Cerebral Hemorrhage
Homo sapiens, Enrichr library DisGeNET

Set type: genes associated with a disease
Resource: https://www.disgenet.org

Genes (66):
ABCC6 ACE ACVRL1 AGTR1 APOB APOE APOH APP BAX BCL2 BCL2L1 CASP3 CASP8 CCM2 CNTF COL4A1 COL4A2 CST3 ENG ESR1 F7 FH FLT1 HCRT HMOX1
HMOX2 HSPB8 IGFBP3 IL1RN ITGA2B ITGAV ITGB3 JAK2 KDR KIF1B KRIT1 MAX MDH2 MMP2 MMP3 MMP9 MTHFR NPPB PDCD10 PLAT PLAU PMF1 PMF1-BGLAP POMC PROS1
RET S100B SDHA SDHAF2 SDHB SDHC SDHD SERPINA3 SERPINC1 SH2B3 SPP1 TMEM127 TUBB1 USP18 VEGFA VHL
